Organism: Rattus norvegicus
Source: miEAA, GO Annotations indirect mature

microRNAs (1):
- rno-miR-181a-5p

microRNA set: arrestin family protein binding (GO:1990763)
